Organism: Homo sapiens
Source: ChEA3 tissue library, other lower GI
Content: genes co-expressed with the factor in samples of this tissue

Co-expressed genes (300):
UCP2, ORMDL2, HOXB7, PLPP2, TSPAN1, LIMS3, LIMS4, PPP1R13L, TMC4, C11orf52, MUC1, CYB561, SMIM22, GJB1, ICA1, PRR34, BICDL2, SLC25A35, ZMYND8, CAPS, SLPI, ARSD, SERINC2, SVIP, HOXB5,
SFN, FOXA2, CRIP2, CDK2AP2, AP1M2, SYNGR2, ARHGAP8, SEC11C, VAMP8, NAPSB, ISG20, STXBP2, CMTM7, NHERF2, HID1, DLX5, S100A11, DMKN, DUSP23, BACE2, PLCB4, KRT7, ZDHHC12, CNKSR1, PLAAT3,
GPAA1P2, MANSC1, LARGE2, SYNE4, B3GALT4, RHEX, GPAA1P1, SYTL3, PAX2, MAGIX, DNAJC15, MT2A, PSENEN, FXYD3, SH2D4A, PIERCE1, DNAJB13, RORC, SLC30A2, CFAP276, HOXB8, DBNDD1, RNASET2, GPT2, RASSF7,
ZNF321P, IRX3, TSTD1, CASTOR1, ESRP2, RP11-467J12.4, MT1M, GAST, C2CD4B, TMEM134, HEBP2, MGST2, DHRS13, WWC1, PNPT1, SELENOS, DLX6, HNF1B, IFI27, MSX1, NMT1, SH2D3A, BSPRY, MT1G, TLCD1,
KRTCAP3, GPRC5C, LYPLA2, DENND6B, APOL1, HOXB4, TUBB4B, RAB25, PALM3, LARP1B, GALE, MFSD12, HOATZ, MT1F, LRTOMT, COX17, TMEM63A, CIMIP1, TALDO1, CLDN3, SDF2L1, TMPRSS13, ECI1, ROPN1L, ATP5ME,
NOL3, LRRC46, ATP5F1E, GLTP, NPDC1, WFDC2, ASRGL1, SPSB2, SYAP1, CITED4, SLC16A3, SLC25A39, SFTA2, DYDC2, CSTB, CDCP1, MTFP1, SPA17, ILDR1, GPX1, CAPSL, NOXA1, TMPRSS4, CDA, KLK11,
POU5F1B, TMEM190, PAEP, RIIAD1, ELAPOR1, EDN1, LTBR, CIMAP3, DPP9, RAD9A, DNAI2, MT1H, NQO1, CRIP1, SPMIP6, ANKRD37, PAX8, CFAP53, ECSCR, DNAAF1, CCDC24, FOXJ1, PRRG2, EPS8L1, GTF3C6,
TMSB10, TPPP3, PCBD1, RAPGEF3, PHYHD1, NDUFA7, TMEM265, TMEM92, GRB7, MORN5, STPG1, EFNA1, TMEM101, ZMYND10, NEIL1, VMAC, ZRSR2, SH3GLB2, MT1E, TSPAN15, IER3, CFAP144, MRPS17, NEK8, TEKT1,
CUEDC1, MAGI1, SNRNP35, CETN2, KRT19, RP3-454G6.2, CAPG, CFAP77, ATP13A2, MIF, MPHOSPH8, CFAP157, RALBP1, CDHR4, COX20, ERLN, ANKRD66, BEX5, APOL2, VRK3, MT-ND3, KDF1, CIB1, CFAP251, ARHGEF35,
UPF2, C6orf141, FXYD2, DMTN, SYTL1, PLAAT4, ACOT4, TPD52L1, CPTP, C19orf33, CTRC, DIPK1B, PIR, TRIM73, DESI1, CARHSP1, ID1, NARF, ABHD11, PHACTR4, JPT2, CLDN10, PCED1B, JPT1, LRRC8E,
LRRFIP1, C1orf35, GMPPB, BAIAP3, LLGL2, PHKG1, CD200, CCDC33, HM13, NOSTRIN, PMS2P1, SCAMP4, RP11-435I10.4, NWD1, FAM177A1, CRACDL, NEK5, C10orf95, DYNLRB1, PRRG4, LRRC36, S100A1, DHRS7B, CLDN4, CXCL14,
CIMAP1B, ZBTB8B, GOLGA2, CFAP95, AP2A2, BBOF1, CCNO, DPY30, EBP, MT1L, EIF4E2, LRG1, TUBA4A, BCAP31, SMARCA4, CFAP299, GATD1, PHAF1, CDK11B, DRC9, COMP, TMEM141, TSLIG3C, CHMP2A, WNT7B

Transcription factor: HOXB6 (homeobox B6)
